terminal organ
Drosophila melanogaster, FlyBase phenotype annotations (phenotypic class, or the anatomical structure affected)

External compound sense organ of the antenno-maxillary complex of the larval head consisting of a distal group of 11 sensilla and a dorso-lateral group of 3 sensilla. This organ is innervated by gustatory receptor neurons that fasciculate with either the larval maxillary nerve (for the dorso-lateral group) or the larval antennal nerve (for the distal group) and terminate in area 2 of the subesophageal ganglion.

Identifier: FBbt:00002690
Synonyms: Maxillarorgan; maxillary organ; MxSO; TO; to
Parent terms: is a larval maxillary segment sense organ; is a external compound sense organ; part of larval antenno-maxillary sensory complex
Child terms with annotated genes: distal group terminal organ sensillum (1); dorso-lateral group terminal organ sensillum (4)

Genes whose perturbation gives this phenotype (6):
- Dll (Distal-less): Dll<7> (embryonic stage) PMID:22307614; Dll<17> (embryonic stage) PMID:22307614; Dll<15> PMID:28305467; 1 more
- l(2)gd1 (lethal (2) giant discs 1): l(2)gd1<1> PMID:2016052; l(2)gd1<d3> PMID:2016052
- oc (ocelliless): oc<hs.PR> PMID:9676197
- nej (nejire): nej<Q7> (embryonic stage) PMID:9832527; nej<TA57> (embryonic stage) PMID:9832527
- dco (discs overgrown): dco<18> PMID:2016052
- Dfd (Deformed): Dfd<16> PMID:11139504

Further genes annotated to more specific terms (4):
ems, lush, ss, btd
